IGF2-AS (IGF2 antisense RNA)
Homo sapiens, LncTarD

Positively regulated targets (4):
- PI4P: Hepatitis C, HCV replication(+); PMID 26328522
- SHOX2 (SHOX homeobox 2): Gastric cancer, ceRNA(miR-503), cell proliferation(+);cell invasion(+);cell migration(+);glycolysis(+);miR-338-3p/PKM2 signaling pathway(-); PMID 31183590
- KLK4 (kallikrein related peptidase 4): Osteoporosis, ceRNA(miR-3,126-5p), cell differentiation(+); PMID 34101307
- CREB1 (cAMP responsive element binding protein 1): Gastric cancer, ceRNA(miR-195), apoptosis process(+);prognosis;glycolysis(-); PMID 34321174

Negatively regulated targets (1):
- IGF2 (insulin like growth factor 2): Prostate cancer, cell proliferation(-);cell invasion(-); Type 2 diabetes mellitus, angiogenesis(-); PMID 30423304, 28570978
